Organism: Homo sapiens
Source: Harmonizome dataset DISEASES Text-mining Gene-Disease Association Evidence Scores
Set type: disease
Association: gene-disease associations from automated text-mining of biomedical literature
Measurement: association by text-mining

Genes (56):
KRT20, CDX2, KRT7, NTF4, LRP4, NGF, P2RX3, TP53, MUC1, VIPR1, GAL, ZNF135, UPK3A, KITLG, REG3A, PTGS2, PRIMA1, FCER1A, MUC2, NTRK1, FGFR3, BDNF, IGF2R, PPIG, FOS,
MUC5B, IL6, RNASE3, IFNA21, GAP43, IFNA17, ADCYAP1, HRAS, PCNA, FSCN1, OGG1, CHGA, MUC6, CNTF, AMACR, CDKN2A, ELP1, TAC1, SYP, TIMP3, PTGS1, CMA1, HMGA2, ACP3, IL13,
GATA3, PDYN, G6PC1, CD79A, KLK3, BCL2

Gene list: chronic cystitis
